Structure: submucosa of prostatic urethra
Species: Mus musculus
Database: Alliance of Genome Resources curated wild-type expression
Description: The submucosa of prostatic urethra (smprur) (TS:28-28) is the mesenchymal layer located below the muscularis mucosa of prostatic urethra, between the muscularis mucosa and muscle layer of prostatic urethra, comprised of mesenchymal/fibroblastic cells.
Identifier: EMAPA:32301
Parent terms: part of mesenchymal layer of prostatic urethra
Aspect: anatomical structure

Genes expressed here (11):
- Dnmt1 (DNA methyltransferase 1): (TS28, RNA in situ)
- Dnmt3a (DNA methyltransferase 3A): (TS28, RNA in situ)
- Dnmt3b (DNA methyltransferase 3B): (TS28, RNA in situ)
- Kdm1a (lysine (K)-specific demethylase 1A): (TS28, RNA in situ)
- Lef1 (lymphoid enhancer binding factor 1): (TS28, RNA in situ)
- Rspo4 (R-spondin 4): (TS28, RNA in situ)
- Wnt2 (WNT family member 2): (TS28, RNA in situ)
- Wnt2b (wingless-type MMTV integration siteWNT): (TS28, RNA in situ)
- Wnt5a (WNT family member 5A): (TS28, RNA in situ)
- Wnt5b (WNT family member 5B): (TS28, RNA in situ)
- Wnt9a (WNT family member 9A): (TS28, RNA in situ)
